# muscular dystrophy-dystroglycanopathy (limb-girdle) 15 type C

Organism: Homo sapiens
Source: Rat Genome Database disease ontology annotations
Evidence codes: EXP inferred from experiment; IAGP association of genotype and phenotype

A muscular dystrophy-dystroglycanopathy characterized by progressive proximal muscle weakness, manifest initially as unsteady gait, but later including more distal muscles, and dilated cardiomyopathy that has material basis in homozygous mutation in the DPM3 gene on chromosome 1q22.

Genes annotated directly (1):
- DPM3 (dolichyl-phosphate mannosyltransferase subunit 3, regulatory): EXP from CTD; IAGP from ClinVar; IAGP from OMIM; 1 more

Identifier: DOID:0061408
Synonyms: CDG1(DPM3); CDG1o; CDG Io; CDGIo; Congenital Disorder of Glycosylation Type 1O; congenital disorder of glycosylation, type Io
Parent terms: is a congenital disorder of glycosylation type I; is a autosomal recessive limb-girdle muscular dystrophy
